Organism: Homo sapiens
Source: miEAA, miRTarBase mature

microRNAs (6):
- hsa-let-7f-5p
- hsa-miR-19b-3p
- hsa-miR-26b-5p
- hsa-let-7c-5p
- hsa-miR-19a-3p
- hsa-let-7a-3p

microRNA set: ARMC8
